Organism: Saccharomyces cerevisiae
Source: YeastEnrichr library PPI Hubs BioGRID 2018
Set type: interaction partners of the named gene

Genes (122):
YAP6, IVY1, ENT2, MPT5, SUM1, ATG14, HSE1, SPC25, KEL2, RSM22, VMA5, APL3, VAM7, HEK2, LHS1, SWE1, BTT1, ISW1, MPP10, COG2, SEN2, BOS1, CCM1, VAM3, HSK3,
CBK1, SSO1, SPC19, BZZ1, NUP188, MEK1, MPS3, MEI5, GIM5, DHH1, ARR1, SMY1, BBP1, VFA1, NOP14, SNU71, DAD4, MPE1, IRC5, EAF6, YGR130C, MSH2, CSA1, TDA11, ATP7,
NUF2, MRC1, SNF2, SPC110, BFR1, REV1, YCK1, END3, SHE9, SKS1, REA1, LPX2, ACF4, RTF1, DYN1, YPL216W, BIK1, SPC29, ADY3, CCR4, GTB1, MCM16, SSQ1, ITC1, GAL11,
RPN1, LRS4, UBC9, CTF19, SET2, INO4, DID2, SWI3, NIP100, MGA1, SNF7, GCN20, FAR3, KIP1, PSP1, SPP381, GRR1, NTR2, FRT2, VPS20, MYO1, COY1, RXT2, NBP1, HOB2,
SPP1, MPS2, ERP6, RRP17, EBP2, VPS53, SSO2, YTA7, VTA1, HDA2, TSC11, SNX4, YLR031W, TFB3, ATG1, SBP1, RVS161, ATG11, MAD1, RPA190, ULP1, PRP45

Gene set: TYE7
